Organism: Mus musculus (genes given as human orthologs)
Source: Harmonizome dataset MPO Gene-Phenotype Associations
Set type: phenotype
Association: gene-phenotype associations from phenotyping studies of knockout mice
Measurement: association by various assays depending on phenotype

Genes (29):
- SYNE2 (spectrin repeat containing nuclear envelope protein 2)
- ZFAND5 (zinc finger AN1-type containing 5)
- MRC2 (mannose receptor C-type 2)
- ARPC3 (actin related protein 2/3 complex subunit 3)
- PTK2 (protein tyrosine kinase 2)
- SDC4 (syndecan 4)
- RHOB (ras homolog family member B)
- SCHIP1 (schwannomin interacting protein 1)
- FNDC3B (fibronectin type III domain containing 3B)
- PLEC (plectin)
- SGPL1 (sphingosine-1-phosphate lyase 1)
- ARID5B (AT-rich interaction domain 5B)
- FZR1 (fizzy and cell division cycle 20 related 1)
- TGS1 (trimethylguanosine synthase 1)
- S1PR1 (sphingosine-1-phosphate receptor 1)
- MAP3K1 (mitogen-activated protein kinase kinase kinase 1)
- MTSS1 (MTSS I-BAR domain containing 1)
- WDPCP (WD repeat containing planar cell polarity effector)
- ITGB1 (integrin subunit beta 1)
- EHD1 (EH domain containing 1)
- FLNB (filamin B)
- EGFR (epidermal growth factor receptor)
- RAPH1 (Ras association (RalGDS/AF-6) and pleckstrin homology domains 1)
- ZYX (zyxin)
- PALLD (palladin, cytoskeletal associated protein)
- CYLD (CYLD lysine 63 deubiquitinase)
- NCOA3 (nuclear receptor coactivator 3)
- APPL1 (adaptor protein, phosphotyrosine interacting with PH domain and leucine zipper 1)
- RAPGEF1 (Rap guanine nucleotide exchange factor 1)

Set: decreased fibroblast cell migration
reduced frequency of or less rapid fibroblast cell migration that is accomplished by extension and retraction of a fibroblast pseudopodium (Mammalian Phenotype Ontology, MP_0011708)
Link: http://www.informatics.jax.org/searches/Phat.cgi?id=MP:0011708
